Fam160b2
Mus musculus, miEAA, miRTarBase mature

microRNAs (22):
mmu-miR-1298-5p, mmu-miR-181a-5p, mmu-miR-181b-5p, mmu-miR-181c-5p, mmu-miR-181d-5p, mmu-miR-23a-3p, mmu-miR-23b-3p, mmu-miR-3060-3p, mmu-miR-3104-3p, mmu-miR-329-3p, mmu-miR-342-3p, mmu-miR-362-3p, mmu-miR-376b-3p, mmu-miR-377-3p, mmu-miR-466f-3p, mmu-miR-466i-3p, mmu-miR-466m-3p, mmu-miR-466o-3p, mmu-miR-467f, mmu-miR-664-3p, mmu-miR-669f-3p, mmu-miR-673-5p
